Organism: Homo sapiens
Source: MSigDB 2026.2.Hs, GO biological process

Members (10):
- APELA (apelin receptor early endogenous ligand)
- APLNR (apelin receptor)
- BMP10 (bone morphogenetic protein 10)
- HAND2 (heart and neural crest derivatives expressed 2)
- MEF2D (myocyte enhancer factor 2D)
- MYH6 (myosin heavy chain 6)
- MYH7 (myosin heavy chain 7)
- NKX2-5 (NK2 homeobox 5)
- SCUBE1 (signal peptide, CUB domain and EGF like domain containing 1)
- TCAP (titin-cap)

Gene set: GOBP_ADULT_HEART_DEVELOPMENT
adult heart development
Exact source: GO:0007512
